Organism: Homo sapiens
Source: miEAA, GO Annotations indirect mature

microRNAs (9):
hsa-miR-525-3p, hsa-miR-4530, hsa-miR-524-3p, hsa-miR-149-5p, hsa-miR-124-3p, hsa-miR-634, hsa-miR-151a-3p, hsa-let-7b-5p, hsa-miR-1226-3p

microRNA set: negative regulation of superoxide anion generation (GO:0032929)
